GO term: positive regulation of SREBP signaling pathway
Species: Homo sapiens
Database: Gene Ontology annotations
Description: Any process that activates or increases the frequency, rate or extent of the SREBP signaling pathway.
Identifier: GO:2000640
Synonyms: positive regulation of SREBP-mediated signaling pathway; positive regulation of SREBP-mediated signalling pathway
Parent terms: is a positive regulation of intracellular signal transduction; is a regulation of SREBP signaling pathway
Regulates: positively regulates SREBP signaling pathway
Aspect: biological process
Evidence codes: IDA direct assay; IEA electronic annotation; IMP mutant phenotype; ISS sequence or structural similarity

Genes annotated directly (4):
- PAQR3 (progestin and adipoQ receptor family member 3): involved in, IDA (part of positive regulation of cholesterol biosynthetic process) PMID:26311497
- MIR96 (microRNA 96): involved in, IDA (causally upstream of positive regulation of fatty acid biosynthetic process; causally upstream of positive regulation of cholesterol biosynthetic process) PMID:30460077
- SPRING1 (SREBF pathway regulator in golgi 1): involved in, IMP PMID:32111832; IEA
- ZBTB7B (zinc finger and BTB domain containing 7B): involved in, ISS; IEA
